# site of double-strand break (GO:0035861)

Organism: Homo sapiens
Source: miEAA, GO Annotations indirect mature

microRNAs (1103):
hsa-miR-3189-3p, hsa-miR-3149, hsa-miR-6836-3p, hsa-miR-877-3p, hsa-miR-24-3p, hsa-miR-4435, hsa-miR-183-3p, hsa-miR-4525, hsa-miR-4253, hsa-miR-27a-5p, hsa-miR-6813-3p, hsa-miR-6758-3p, hsa-miR-548at-5p, hsa-miR-570-5p, hsa-miR-186-3p, hsa-miR-6842-3p, hsa-miR-135b-3p, hsa-miR-876-5p, hsa-miR-6809-3p, hsa-miR-6807-3p, hsa-miR-6747-5p, hsa-miR-6879-5p, hsa-miR-4786-3p, hsa-miR-4479, hsa-miR-1250-3p,
hsa-miR-4524a-3p, hsa-miR-3529-5p, hsa-miR-658, hsa-miR-942-5p, hsa-miR-99a-5p, hsa-miR-6727-3p, hsa-miR-3612, hsa-miR-6769a-5p, hsa-miR-548ab, hsa-miR-6888-5p, hsa-miR-1207-5p, hsa-miR-490-3p, hsa-miR-4662a-5p, hsa-miR-31-5p, hsa-miR-4313, hsa-miR-661, hsa-miR-3688-3p, hsa-miR-4756-5p, hsa-miR-136-3p, hsa-miR-6507-5p, hsa-miR-548d-3p, hsa-miR-6817-3p, hsa-miR-1264, hsa-miR-3681-5p, hsa-miR-1226-5p,
hsa-miR-1252-3p, hsa-miR-6833-3p, hsa-miR-6768-5p, hsa-miR-6866-5p, hsa-miR-3689c, hsa-miR-6887-5p, hsa-miR-6762-5p, hsa-miR-1301-5p, hsa-miR-6735-5p, hsa-miR-1236-3p, hsa-miR-181a-5p, hsa-miR-6785-5p, hsa-miR-1182, hsa-miR-495-3p, hsa-miR-6769b-5p, hsa-miR-1203, hsa-miR-3685, hsa-miR-5697, hsa-miR-7844-5p, hsa-miR-301b-3p, hsa-miR-548n, hsa-miR-4484, hsa-miR-4646-5p, hsa-miR-4695-5p, hsa-miR-6876-5p,
hsa-miR-5680, hsa-miR-676-5p, hsa-miR-29a-3p, hsa-miR-4726-5p, hsa-miR-454-3p, hsa-miR-4662b, hsa-miR-4688, hsa-miR-5008-5p, hsa-miR-329-3p, hsa-miR-106a-3p, hsa-miR-7702, hsa-miR-363-3p, hsa-miR-29c-3p, hsa-miR-4433a-3p, hsa-miR-5004-3p, hsa-miR-548as-5p, hsa-miR-497-5p, hsa-miR-3192-3p, hsa-miR-642a-3p, hsa-miR-3652, hsa-miR-5698, hsa-miR-548aw, hsa-miR-654-5p, hsa-miR-4701-3p, hsa-miR-548az-5p,
hsa-miR-4708-3p, hsa-miR-548z, hsa-miR-27a-3p, hsa-miR-516b-5p, hsa-miR-4667-3p, hsa-miR-6780b-5p, hsa-miR-186-5p, hsa-miR-134-3p, hsa-miR-6512-3p, hsa-miR-6848-5p, hsa-miR-1249-5p, hsa-miR-887-5p, hsa-miR-555, hsa-miR-3684, hsa-miR-30c-5p, hsa-miR-3926, hsa-miR-3156-3p, hsa-miR-548ah-5p, hsa-miR-218-5p, hsa-miR-92a-2-5p, hsa-miR-1226-3p, hsa-miR-3174, hsa-miR-190a-3p, hsa-miR-5693, hsa-miR-130b-5p,
hsa-miR-153-5p, hsa-miR-4745-5p, hsa-miR-1-3p, hsa-miR-4687-5p, hsa-miR-499a-5p, hsa-miR-8485, hsa-miR-3150b-3p, hsa-miR-122b-5p, hsa-miR-1255a, hsa-miR-6715b-5p, hsa-miR-214-5p, hsa-miR-219b-5p, hsa-miR-4510, hsa-miR-510-3p, hsa-miR-4724-5p, hsa-miR-5006-3p, hsa-miR-30c-1-3p, hsa-miR-558, hsa-miR-3192-5p, hsa-miR-7155-5p, hsa-miR-4666a-5p, hsa-miR-4692, hsa-miR-4488, hsa-miR-1229-5p, hsa-miR-5582-3p,
hsa-miR-429, hsa-miR-1202, hsa-miR-412-3p, hsa-miR-744-3p, hsa-miR-27b-3p, hsa-miR-10a-5p, hsa-miR-3646, hsa-miR-4493, hsa-miR-603, hsa-miR-1910-3p, hsa-miR-3658, hsa-miR-7160-5p, hsa-miR-145-3p, hsa-miR-3925-3p, hsa-miR-1909-3p, hsa-miR-6828-5p, hsa-miR-193b-5p, hsa-miR-125b-5p, hsa-miR-99a-3p, hsa-miR-548h-3p, hsa-miR-657, hsa-miR-6085, hsa-miR-133a-3p, hsa-miR-4772-3p, hsa-miR-511-5p,
hsa-miR-301a-3p, hsa-miR-6858-3p, hsa-miR-6890-5p, hsa-miR-1233-5p, hsa-miR-548f-3p, hsa-miR-4511, hsa-miR-485-3p, hsa-miR-6843-3p, hsa-miR-5011-5p, hsa-miR-95-5p, hsa-miR-320a-3p, hsa-miR-548ad-5p, hsa-miR-361-5p, hsa-miR-486-3p, hsa-miR-6762-3p, hsa-miR-3151-5p, hsa-miR-1277-5p, hsa-miR-377-3p, hsa-miR-340-5p, hsa-miR-4261, hsa-miR-128-3p, hsa-miR-187-3p, hsa-miR-4252, hsa-miR-615-3p, hsa-miR-571,
hsa-miR-5010-5p, hsa-miR-29a-5p, hsa-miR-6893-5p, hsa-miR-7854-3p, hsa-miR-6812-3p, hsa-miR-4296, hsa-miR-1290, hsa-miR-3925-5p, hsa-miR-508-5p, hsa-miR-3663-5p, hsa-miR-4315, hsa-miR-6873-3p, hsa-miR-6760-5p, hsa-miR-4327, hsa-miR-122b-3p, hsa-miR-1255b-5p, hsa-miR-23b-5p, hsa-miR-4799-5p, hsa-miR-6510-3p, hsa-miR-6790-3p, hsa-miR-4706, hsa-miR-513c-3p, hsa-miR-374c-3p, hsa-miR-1231, hsa-let-7g-5p,
hsa-miR-3179, hsa-miR-4478, hsa-miR-6514-5p, hsa-miR-3934-5p, hsa-miR-6788-5p, hsa-miR-4797-3p, hsa-miR-6863, hsa-miR-1908-5p, hsa-miR-548aq-5p, hsa-miR-135b-5p, hsa-miR-4762-3p, hsa-miR-203a-3p, hsa-miR-619-3p, hsa-let-7e-5p, hsa-miR-3074-3p, hsa-miR-509-5p, hsa-miR-6868-3p, hsa-miR-8076, hsa-miR-7158-3p, hsa-miR-7-5p, hsa-miR-5692a, hsa-miR-580-3p, hsa-miR-4531, hsa-miR-542-3p, hsa-miR-4748,
hsa-miR-3170, hsa-miR-7-2-3p, hsa-miR-215-5p, hsa-miR-151a-5p, hsa-miR-650, hsa-miR-3160-5p, hsa-miR-6077, hsa-miR-6743-5p, hsa-miR-3613-5p, hsa-miR-8082, hsa-miR-4796-3p, hsa-miR-513a-3p, hsa-miR-92a-3p, hsa-miR-3920, hsa-miR-3152-5p, hsa-miR-4473, hsa-miR-4772-5p, hsa-miR-655-5p, hsa-miR-4432, hsa-miR-6767-3p, hsa-miR-1292-5p, hsa-miR-6858-5p, hsa-let-7c-5p, hsa-miR-6514-3p, hsa-miR-513b-5p,
hsa-miR-1468-3p, hsa-miR-1910-5p, hsa-miR-5194, hsa-miR-193b-3p, hsa-miR-500b-3p, hsa-miR-362-3p, hsa-miR-640, hsa-miR-4422, hsa-miR-6748-5p, hsa-miR-548ar-3p, hsa-miR-4428, hsa-miR-7977, hsa-miR-758-5p, hsa-miR-4256, hsa-miR-6883-5p, hsa-miR-3184-5p, hsa-let-7i-5p, hsa-miR-4294, hsa-miR-4633-3p, hsa-miR-18b-5p, hsa-miR-208b-3p, hsa-miR-6500-5p, hsa-miR-4504, hsa-miR-124-3p, hsa-miR-194-3p,
hsa-miR-548x-5p, hsa-miR-1227-3p, hsa-miR-4434, hsa-miR-890, hsa-miR-576-5p, hsa-miR-96-5p, hsa-miR-3167, hsa-miR-1301-3p, hsa-miR-200c-3p, hsa-let-7c-3p, hsa-miR-519b-3p, hsa-miR-6839-3p, hsa-miR-3141, hsa-miR-4467, hsa-miR-302d-5p, hsa-miR-7162-5p, hsa-miR-4712-5p, hsa-miR-606, hsa-miR-548ap-5p, hsa-miR-3180, hsa-miR-3663-3p, hsa-miR-4534, hsa-miR-3613-3p, hsa-miR-3188, hsa-miR-4729,
hsa-miR-569, hsa-miR-6874-5p, hsa-miR-802, hsa-miR-6089, hsa-miR-590-3p, hsa-miR-4793-5p, hsa-miR-155-5p, hsa-miR-4768-5p, hsa-miR-619-5p, hsa-miR-449a, hsa-miR-708-3p, hsa-miR-216a-3p, hsa-miR-4460, hsa-miR-513c-5p, hsa-miR-4716-5p, hsa-miR-5089-3p, hsa-miR-4676-5p, hsa-miR-6506-5p, hsa-miR-516a-3p, hsa-miR-6744-5p, hsa-miR-6872-3p, hsa-miR-6512-5p, hsa-miR-132-3p, hsa-miR-101-3p, hsa-miR-6812-5p,
hsa-miR-3609, hsa-miR-195-5p, hsa-miR-4465, hsa-miR-150-5p, hsa-miR-548e-3p, hsa-miR-1262, hsa-miR-4767, hsa-miR-6748-3p, hsa-miR-4714-5p, hsa-miR-4536-5p, hsa-miR-6811-3p, hsa-miR-3664-3p, hsa-miR-6734-5p, hsa-miR-3686, hsa-miR-93-3p, hsa-miR-4769-3p, hsa-miR-3199, hsa-miR-622, hsa-miR-4328, hsa-miR-4728-5p, hsa-miR-424-5p, hsa-miR-4789-3p, hsa-miR-4722-5p, hsa-miR-548t-5p, hsa-miR-9-3p,
hsa-miR-1229-3p, hsa-miR-3140-3p, hsa-miR-106b-3p, hsa-miR-5196-3p, hsa-miR-6742-3p, hsa-let-7g-3p, hsa-miR-4430, hsa-miR-4271, hsa-miR-4763-3p, hsa-miR-4423-5p, hsa-miR-5583-5p, hsa-miR-182-5p, hsa-miR-6799-5p, hsa-miR-520d-5p, hsa-miR-223-5p, hsa-miR-223-3p, hsa-miR-92a-1-5p, hsa-miR-3190-5p, hsa-miR-4790-5p, hsa-miR-3185, hsa-miR-6848-3p, hsa-miR-509-3-5p, hsa-miR-6851-5p, hsa-miR-4469, hsa-miR-205-5p,
hsa-miR-30a-5p, hsa-miR-6865-3p, hsa-miR-30e-5p, hsa-miR-2278, hsa-miR-6834-5p, hsa-miR-32-3p, hsa-miR-1225-3p, hsa-miR-764, hsa-miR-4656, hsa-miR-1185-2-3p, hsa-miR-1304-3p, hsa-miR-4500, hsa-miR-5007-3p, hsa-miR-1225-5p, hsa-miR-379-5p, hsa-miR-3677-5p, hsa-miR-15b-5p, hsa-miR-6716-5p, hsa-miR-371b-5p, hsa-miR-548s, hsa-miR-129-1-3p, hsa-miR-124-5p, hsa-miR-4526, hsa-miR-6795-5p, hsa-miR-6891-5p,
hsa-miR-6774-5p, hsa-miR-8069, hsa-miR-6890-3p, hsa-miR-383-5p, hsa-miR-4418, hsa-miR-133a-5p, hsa-miR-647, hsa-miR-4749-5p, hsa-miR-4448, hsa-miR-450a-1-3p, hsa-miR-4324, hsa-miR-548ae-5p, hsa-miR-382-5p, hsa-miR-6844, hsa-miR-3667-5p, hsa-miR-5581-3p, hsa-miR-1287-5p, hsa-miR-485-5p, hsa-miR-8066, hsa-miR-302b-5p, hsa-miR-4727-5p, hsa-miR-374b-5p, hsa-miR-545-3p, hsa-miR-6838-5p, hsa-miR-212-5p,
hsa-miR-4755-5p, hsa-miR-6719-3p, hsa-miR-6821-3p, hsa-miR-4267, hsa-miR-6736-3p, hsa-miR-3615, hsa-miR-30b-5p, hsa-miR-1253, hsa-miR-520f-5p, hsa-miR-185-3p, hsa-miR-5690, hsa-miR-19b-3p, hsa-miR-371a-5p, hsa-miR-6516-5p, hsa-miR-4710, hsa-miR-342-3p, hsa-miR-6133, hsa-miR-3155a, hsa-miR-6502-5p, hsa-miR-8085, hsa-miR-129-5p, hsa-miR-4645-5p, hsa-miR-7703, hsa-miR-7110-3p, hsa-miR-4689,
hsa-miR-6779-5p, hsa-miR-320b, hsa-miR-8052, hsa-miR-762, hsa-miR-642a-5p, hsa-miR-6791-3p, hsa-miR-144-3p, hsa-miR-3689b-3p, hsa-miR-3660, hsa-miR-6722-3p, hsa-miR-367-3p, hsa-miR-4490, hsa-miR-192-5p, hsa-miR-8084, hsa-miR-21-5p, hsa-miR-4713-3p, hsa-miR-4489, hsa-miR-6823-5p, hsa-miR-892c-5p, hsa-miR-25-5p, hsa-miR-3135b, hsa-miR-3675-5p, hsa-miR-4470, hsa-miR-204-3p, hsa-miR-765,
hsa-miR-616-5p, hsa-miR-595, hsa-miR-4786-5p, hsa-miR-4524a-5p, hsa-miR-5196-5p, hsa-miR-1304-5p, hsa-miR-6840-3p, hsa-miR-4747-5p, hsa-let-7a-5p, hsa-miR-3934-3p, hsa-miR-708-5p, hsa-miR-1224-3p, hsa-miR-6127, hsa-miR-613, hsa-miR-6879-3p, hsa-miR-377-5p, hsa-miR-4492, hsa-miR-5093, hsa-miR-154-5p, hsa-miR-10b-5p, hsa-miR-4739, hsa-miR-22-3p, hsa-miR-548y, hsa-miR-4793-3p, hsa-miR-302e,
hsa-miR-221-5p, hsa-miR-548ai, hsa-miR-6125, hsa-miR-2054, hsa-miR-4691-5p, hsa-miR-494-3p, hsa-miR-4761-5p, hsa-miR-3184-3p, hsa-miR-6776-5p, hsa-miR-4458, hsa-miR-3689a-3p, hsa-miR-4286, hsa-miR-500a-3p, hsa-miR-4784, hsa-miR-7852-3p, hsa-miR-495-5p, hsa-miR-222-5p, hsa-miR-196b-5p, hsa-miR-5193, hsa-miR-6079, hsa-miR-6797-5p, hsa-miR-4725-3p, hsa-miR-4696, hsa-miR-4284, hsa-miR-6855-5p,
hsa-miR-6756-5p, hsa-miR-629-5p, hsa-miR-6878-3p, hsa-miR-7111-5p, hsa-miR-7152-3p, hsa-miR-5003-3p, hsa-miR-545-5p, hsa-miR-380-5p, hsa-miR-200b-3p, hsa-miR-548bb-5p, hsa-miR-4429, hsa-miR-4464, hsa-miR-210-3p, hsa-miR-106a-5p, hsa-miR-4790-3p, hsa-miR-493-5p, hsa-miR-320c, hsa-miR-6808-5p, hsa-miR-656-5p, hsa-miR-20b-5p, hsa-miR-604, hsa-miR-514b-5p, hsa-miR-492, hsa-miR-6877-3p, hsa-miR-7157-5p,
hsa-miR-2467-5p, hsa-miR-4755-3p, hsa-miR-3929, hsa-miR-345-5p, hsa-miR-6130, hsa-miR-4757-5p, hsa-miR-4773, hsa-miR-3155b, hsa-miR-196a-3p, hsa-miR-516b-3p, hsa-miR-6870-5p, hsa-miR-548ba, hsa-miR-6778-5p, hsa-miR-3940-3p, hsa-miR-6507-3p, hsa-miR-203b-3p, hsa-miR-449b-5p, hsa-miR-135a-5p, hsa-miR-7515, hsa-miR-4454, hsa-miR-133b, hsa-miR-548ar-5p, hsa-miR-618, hsa-miR-921, hsa-miR-6781-3p,
hsa-miR-3941, hsa-miR-4650-3p, hsa-miR-491-5p, hsa-miR-4481, hsa-miR-26a-5p, hsa-miR-1294, hsa-miR-1976, hsa-miR-6720-5p, hsa-miR-4279, hsa-miR-30d-5p, hsa-miR-4722-3p, hsa-miR-4443, hsa-miR-548j-5p, hsa-miR-6822-5p, hsa-miR-941, hsa-miR-1251-3p, hsa-miR-1185-1-3p, hsa-miR-4475, hsa-miR-4436b-3p, hsa-miR-548h-5p, hsa-miR-18a-5p, hsa-miR-766-5p, hsa-miR-4753-3p, hsa-miR-3681-3p, hsa-miR-3124-3p,
hsa-miR-544a, hsa-miR-219a-2-3p, hsa-miR-6777-3p, hsa-miR-501-5p, hsa-miR-1827, hsa-miR-586, hsa-miR-34a-5p, hsa-miR-4509, hsa-miR-6881-3p, hsa-miR-4330, hsa-miR-466, hsa-miR-6734-3p, hsa-miR-412-5p, hsa-miR-6729-5p, hsa-miR-206, hsa-miR-1297, hsa-miR-126-5p, hsa-miR-365b-5p, hsa-miR-548d-5p, hsa-miR-4761-3p, hsa-miR-4652-5p, hsa-miR-6083, hsa-miR-767-5p, hsa-miR-1914-3p, hsa-miR-548az-3p,
hsa-miR-4476, hsa-miR-302c-5p, hsa-miR-375-3p, hsa-let-7f-2-3p, hsa-miR-216b-3p, hsa-miR-5000-5p, hsa-miR-1915-3p, hsa-miR-302b-3p, hsa-miR-185-5p, hsa-miR-627-3p, hsa-miR-138-5p, hsa-miR-744-5p, hsa-miR-92b-3p, hsa-miR-500a-5p, hsa-miR-665, hsa-miR-361-3p, hsa-miR-4673, hsa-miR-130b-3p, hsa-miR-6845-5p, hsa-miR-6131, hsa-miR-6847-3p, hsa-miR-561-5p, hsa-miR-6889-5p, hsa-miR-23a-5p, hsa-miR-7-1-3p,
hsa-miR-4477b, hsa-miR-548o-5p, hsa-miR-548am-5p, hsa-miR-8087, hsa-miR-4735-5p, hsa-miR-6750-5p, hsa-miR-505-3p, hsa-miR-660-3p, hsa-miR-3129-3p, hsa-miR-6749-3p, hsa-miR-4644, hsa-miR-512-5p, hsa-miR-6747-3p, hsa-miR-6742-5p, hsa-miR-383-3p, hsa-miR-548g-5p, hsa-miR-3668, hsa-miR-548w, hsa-miR-378j, hsa-miR-5587-5p, hsa-miR-4649-3p, hsa-miR-149-3p, hsa-miR-520a-3p, hsa-miR-519c-3p, hsa-miR-342-5p,
hsa-miR-552-5p, hsa-miR-6069, hsa-miR-6816-5p, hsa-miR-34c-5p, hsa-miR-575, hsa-miR-4496, hsa-miR-4795-3p, hsa-miR-1273h-5p, hsa-miR-212-3p, hsa-miR-766-3p, hsa-miR-1271-3p, hsa-miR-3196, hsa-miR-4649-5p, hsa-miR-6825-5p, hsa-miR-520c-3p, hsa-miR-450a-5p, hsa-miR-3154, hsa-miR-559, hsa-miR-378a-5p, hsa-miR-548bb-3p, hsa-miR-3128, hsa-miR-103a-3p, hsa-miR-548v, hsa-miR-4263, hsa-miR-4643,
hsa-miR-1233-3p, hsa-miR-30b-3p, hsa-miR-208a-3p, hsa-miR-372-3p, hsa-miR-4314, hsa-miR-4671-3p, hsa-miR-4781-3p, hsa-miR-4684-5p, hsa-let-7f-5p, hsa-miR-100-5p, hsa-let-7a-2-3p, hsa-miR-656-3p, hsa-miR-671-5p, hsa-miR-874-3p, hsa-miR-6782-5p, hsa-miR-2277-5p, hsa-miR-3162-5p, hsa-miR-4747-3p, hsa-miR-3175, hsa-miR-4269, hsa-miR-3940-5p, hsa-miR-4322, hsa-miR-891a-3p, hsa-miR-4295, hsa-miR-7843-5p,
hsa-miR-6801-5p, hsa-miR-384, hsa-miR-4426, hsa-miR-125a-5p, hsa-miR-216b-5p, hsa-miR-328-3p, hsa-miR-187-5p, hsa-miR-4697-5p, hsa-miR-6778-3p, hsa-miR-4265, hsa-miR-6817-5p, hsa-miR-577, hsa-miR-296-3p, hsa-miR-570-3p, hsa-miR-216a-5p, hsa-miR-885-3p, hsa-miR-6862-5p, hsa-miR-411-5p, hsa-miR-3152-3p, hsa-miR-4451, hsa-miR-17-5p, hsa-miR-7106-5p, hsa-miR-6859-5p, hsa-miR-6086, hsa-miR-107,
hsa-miR-99b-3p, hsa-miR-3074-5p, hsa-miR-652-5p, hsa-miR-8063, hsa-miR-4282, hsa-miR-3936, hsa-miR-4774-3p, hsa-miR-4742-3p, hsa-miR-139-3p, hsa-miR-4670-3p, hsa-miR-548ay-5p, hsa-miR-6744-3p, hsa-miR-4257, hsa-miR-3160-3p, hsa-miR-490-5p, hsa-miR-6830-3p, hsa-miR-6873-5p, hsa-miR-520b-3p, hsa-miR-3065-5p, hsa-miR-4255, hsa-miR-374c-5p, hsa-miR-4775, hsa-miR-154-3p, hsa-miR-25-3p, hsa-miR-6829-3p,
hsa-miR-6073, hsa-miR-3675-3p, hsa-miR-3689d, hsa-miR-4254, hsa-miR-5001-3p, hsa-miR-5583-3p, hsa-miR-6731-5p, hsa-miR-19a-3p, hsa-miR-503-5p, hsa-miR-4698, hsa-miR-6766-5p, hsa-miR-664b-3p, hsa-miR-3916, hsa-miR-5571-3p, hsa-miR-4632-5p, hsa-miR-3202, hsa-miR-4487, hsa-miR-625-3p, hsa-miR-6886-5p, hsa-miR-4457, hsa-miR-6090, hsa-miR-1237-5p, hsa-miR-125b-2-3p, hsa-miR-5696, hsa-miR-3116,
hsa-miR-520d-3p, hsa-miR-6819-3p, hsa-miR-125a-3p, hsa-miR-532-3p, hsa-miR-29b-3p, hsa-miR-374a-3p, hsa-miR-6813-5p, hsa-miR-3125, hsa-miR-219a-1-3p, hsa-miR-4514, hsa-miR-6737-5p, hsa-let-7d-5p, hsa-miR-93-5p, hsa-miR-6779-3p, hsa-miR-4323, hsa-miR-4668-5p, hsa-miR-7152-5p, hsa-miR-633, hsa-miR-4321, hsa-miR-6515-5p, hsa-miR-421, hsa-miR-8070, hsa-miR-550a-3-5p, hsa-miR-4779, hsa-miR-431-5p,
hsa-miR-5001-5p, hsa-miR-373-3p, hsa-miR-548av-3p, hsa-miR-6875-5p, hsa-miR-5197-3p, hsa-miR-4498, hsa-miR-550a-5p, hsa-miR-1270, hsa-miR-4653-3p, hsa-miR-4306, hsa-miR-6818-5p, hsa-miR-4778-5p, hsa-miR-513b-3p, hsa-miR-6839-5p, hsa-miR-6771-5p, hsa-miR-6884-5p, hsa-miR-4524b-5p, hsa-miR-6738-5p, hsa-miR-372-5p, hsa-miR-564, hsa-miR-410-3p, hsa-miR-5699-3p, hsa-miR-183-5p, hsa-miR-196a-5p, hsa-miR-4679,
hsa-miR-3163, hsa-miR-624-3p, hsa-miR-548ac, hsa-miR-519d-3p, hsa-miR-26b-5p, hsa-miR-6835-3p, hsa-miR-7975, hsa-miR-4501, hsa-miR-4789-5p, hsa-miR-3194-5p, hsa-miR-6792-3p, hsa-miR-620, hsa-miR-548f-5p, hsa-miR-655-3p, hsa-miR-561-3p, hsa-miR-6821-5p, hsa-miR-1914-5p, hsa-miR-9-5p, hsa-miR-4774-5p, hsa-miR-6499-3p, hsa-miR-596, hsa-miR-4537, hsa-miR-548aj-5p, hsa-miR-5688, hsa-miR-30c-2-3p,
hsa-miR-892a, hsa-miR-4664-5p, hsa-miR-4723-5p, hsa-miR-3690, hsa-miR-3662, hsa-miR-4764-3p, hsa-miR-5006-5p, hsa-miR-4264, hsa-miR-7855-5p, hsa-miR-1303, hsa-miR-4421, hsa-miR-646, hsa-miR-770-5p, hsa-miR-548au-5p, hsa-miR-122-3p, hsa-miR-6736-5p, hsa-miR-9500, hsa-miR-6869-5p, hsa-miR-3606-3p, hsa-miR-5700, hsa-miR-526b-5p, hsa-miR-4329, hsa-miR-7856-5p, hsa-miR-99b-5p, hsa-miR-1296-5p,
hsa-miR-4668-3p, hsa-miR-1200, hsa-miR-5089-5p, hsa-miR-4727-3p, hsa-miR-548i, hsa-miR-3173-3p, hsa-miR-7113-5p, hsa-miR-151a-3p, hsa-miR-510-5p, hsa-miR-4717-3p, hsa-miR-6770-5p, hsa-miR-4796-5p, hsa-miR-579-3p, hsa-miR-4307, hsa-miR-6511a-5p, hsa-miR-324-5p, hsa-miR-548b-3p, hsa-miR-6887-3p, hsa-miR-4737, hsa-miR-21-3p, hsa-miR-524-5p, hsa-miR-98-5p, hsa-miR-6809-5p, hsa-miR-520e-3p, hsa-miR-3180-3p,
hsa-miR-6867-5p, hsa-miR-539-3p, hsa-miR-335-3p, hsa-miR-532-5p, hsa-miR-487a-3p, hsa-miR-6831-5p, hsa-miR-526b-3p, hsa-miR-769-5p, hsa-miR-636, hsa-let-7b-5p, hsa-miR-106b-5p, hsa-miR-3672, hsa-miR-338-5p, hsa-miR-6819-5p, hsa-miR-302d-3p, hsa-miR-425-5p, hsa-miR-6796-3p, hsa-miR-8073, hsa-miR-635, hsa-miR-6787-5p, hsa-miR-6846-5p, hsa-miR-4740-3p, hsa-miR-5094, hsa-miR-874-5p, hsa-miR-642b-3p,
hsa-miR-28-3p, hsa-miR-6849-5p, hsa-miR-302c-3p, hsa-miR-2682-3p, hsa-miR-6772-3p, hsa-miR-4697-3p, hsa-miR-940, hsa-miR-6771-3p, hsa-miR-1470, hsa-miR-3924, hsa-miR-4683, hsa-miR-548as-3p, hsa-miR-6832-5p, hsa-miR-4735-3p, hsa-miR-147a, hsa-miR-3123, hsa-miR-7847-3p, hsa-miR-5003-5p, hsa-miR-4452, hsa-miR-574-5p, hsa-miR-6871-5p, hsa-miR-4463, hsa-miR-302a-3p, hsa-miR-519a-3p, hsa-miR-548a-5p,
hsa-miR-130a-3p, hsa-miR-16-5p, hsa-miR-4726-3p, hsa-miR-3713, hsa-miR-4768-3p, hsa-miR-149-5p, hsa-miR-4325, hsa-miR-6730-3p, hsa-miR-6847-5p, hsa-miR-4635, hsa-miR-2110, hsa-miR-548ag, hsa-miR-3126-5p, hsa-miR-544b, hsa-miR-6794-3p, hsa-miR-493-3p, hsa-miR-1247-3p, hsa-miR-3133, hsa-miR-4424, hsa-miR-335-5p, hsa-miR-339-5p, hsa-miR-3665, hsa-miR-20a-5p, hsa-miR-374a-5p, hsa-miR-3667-3p,
hsa-miR-5703, hsa-miR-338-3p, hsa-miR-4647, hsa-miR-548a-3p, hsa-miR-608, hsa-miR-5580-3p, hsa-miR-3162-3p, hsa-miR-4742-5p, hsa-miR-222-3p, hsa-miR-3157-5p, hsa-miR-6515-3p, hsa-miR-4301, hsa-miR-6764-5p, hsa-miR-4640-5p, hsa-miR-4507, hsa-miR-455-3p, hsa-miR-4744, hsa-miR-6849-3p, hsa-miR-142-3p, hsa-miR-3666, hsa-miR-3200-3p, hsa-miR-6129, hsa-miR-4446-5p, hsa-miR-32-5p, hsa-miR-15a-5p,
hsa-miR-1321, hsa-miR-541-3p, hsa-miR-423-5p, hsa-miR-6746-5p, hsa-miR-6864-3p, hsa-miR-141-5p, hsa-miR-4310, hsa-miR-4651, hsa-miR-484, hsa-miR-4802-3p, hsa-miR-320d, hsa-miR-3120-5p, hsa-miR-3927-3p, hsa-miR-365a-5p, hsa-miR-4524b-3p, hsa-miR-877-5p, hsa-miR-580-5p, hsa-miR-2053, hsa-miR-221-3p, hsa-miR-5197-5p, hsa-miR-1296-3p, hsa-miR-6830-5p, hsa-miR-129-2-3p, hsa-miR-630, hsa-miR-4516,
hsa-miR-3972, hsa-miR-373-5p, hsa-miR-5584-5p, hsa-miR-4639-3p, hsa-miR-548b-5p, hsa-miR-23b-3p, hsa-miR-1228-3p, hsa-miR-520f-3p, hsa-miR-4778-3p, hsa-miR-6780a-5p, hsa-miR-7851-3p, hsa-miR-548c-5p, hsa-miR-498-5p, hsa-miR-202-3p, hsa-miR-4781-5p, hsa-miR-563, hsa-miR-197-3p, hsa-miR-4268, hsa-miR-548ak, hsa-miR-5002-5p, hsa-miR-6502-3p, hsa-miR-663a, hsa-miR-217-5p, hsa-miR-6759-3p, hsa-miR-935,
hsa-miR-3121-5p, hsa-miR-637, hsa-miR-924
